KYSE-140
Homo sapiens, Harmonizome dataset Sanger Dependency Map Cancer Cell Line Proteomics

cell line derived from Esophageal Squamous Cell Carcinoma Tumour (Cell Model Passports, SIDM01032)

Link: https://cellmodelpassports.sanger.ac.uk/passports/SIDM01032
Set type: cell line
Association: gene-cell line associations by differential expression of genes across cell lines
Measurement: protein expression by mass spectrometry

Higher abundance (97):
ACIN1, AKAP8L, ARGLU1, ARID2, BCAM, BCAS2, BLOC1S5, BRD4, C1orf50, CCAR1, CCDC126, CD2BP2, CDC5L, CHD3, CHERP, CMC2, COX5A, COX5B, CPT1A, CUX1, CYP2S1, DCUN1D1, DHCR7, DHRS4, DNAJC19,
DPYD, DSP, EBAG9, EPDR1, FAM120C, FBN2, FECH, FIP1L1, FKBP9, FXR1, HMG20A, HNRNPA0, HNRNPA2B1, HNRNPC, HSCB, HSPA9, IGFBPL1, INO80B, INTS12, KIAA1217, KLC3, KRT17, KRT5, LOC101929615, MAN2C1,
MAP7D2, MAPT, MCCC1, MECR, MSRB2, MT-ATP8, NUBPL, NUP214, PABPN1, PAM16, PCCA, PCCB, PCK2, PCNT, PEG3, PHC3, PHF5A, PLRG1, PNN, PPFIA1, PRIM2, PRKCSH, RBM17, RBM27, RREB1,
SACK1B, SAP18, SCAF11, SDK1, SFPQ, SIPA1L3, STRN3, SYNE2, TBC1D15, THNSL1, THRAP3, TOMM6, TPR, TTC22, TTC27, U2SURP, VCPIP1, WIZ, YLPM1, ZC3H13, ZC3H14, ZNF740

Lower abundance (99):
- DCTD (dCMP deaminase)
- MICAL3 (microtubule associated monooxygenase, calponin and LIM domain containing 3)
- SERPINA10 (serpin family A member 10)
- LINC01205 (long independently transcribed non-coding RNA 1205)
- PTDSS2 (phosphatidylserine synthase 2)
- PLEKHO2 (pleckstrin homology domain containing O2)
- SLC25A6 (solute carrier family 25 member 6)
- RAPGEF4 (Rap guanine nucleotide exchange factor 4)
- FLII (FLII actin remodeling protein)
- RNF149 (ring finger protein 149)
- VRK2 (VRK serine/threonine kinase 2)
- RAB3B (RAB3B, member RAS oncogene family)
- PTPRJ (protein tyrosine phosphatase receptor type J)
- TSC22D1 (TSC22 domain family member 1)
- ACTA1 (actin alpha 1, skeletal muscle)
- KIF16B (kinesin family member 16B)
- IL18 (interleukin 18)
- RPL18A (ribosomal protein L18a)
- TRIP4 (thyroid hormone receptor interactor 4)
- APOB (apolipoprotein B)
- UBA3 (ubiquitin like modifier activating enzyme 3)
- RAB35 (RAB35, member RAS oncogene family)
- HS1BP3 (HCLS1 binding protein 3)
- GRIPAP1 (GRIP1 associated protein 1)
- KATNB1 (katanin regulatory subunit B1)
- TRAPPC8 (trafficking protein particle complex subunit 8)
- PPP1CA (protein phosphatase 1 catalytic subunit alpha)
- DCUN1D5 (defective in cullin neddylation 1 domain containing 5)
- KPNA7 (karyopherin subunit alpha 7)
- PDCD2 (programmed cell death 2)
- SH3BGRL2 (SH3 domain binding glutamate rich protein like 2)
- ZW10 (zw10 kinetochore protein)
- MTHFD2 (methylenetetrahydrofolate dehydrogenase (NADP+ dependent) 2, methenyltetrahydrofolate cyclohydrolase)
- NTF3 (neurotrophin 3)
- AGPAT5 (1-acylglycerol-3-phosphate O-acyltransferase 5)
- SCARB1 (scavenger receptor class B member 1)
- CWF19L2 (CWF19 like cell cycle control factor 2)
- MYO19 (myosin XIX)
- PPP6C (protein phosphatase 6 catalytic subunit)
- PPP1CC (protein phosphatase 1 catalytic subunit gamma)
- ARPC4 (actin related protein 2/3 complex subunit 4)
- ERCC6L (ERCC excision repair 6 like DNA helicase)
- DRG1 (developmentally regulated GTP binding protein 1)
- MAP2K4 (mitogen-activated protein kinase kinase 4)
- MNAT1 (MNAT1 component of CDK activating kinase)
- RPE (ribulose-5-phosphate-3-epimerase)
- METTL1 (methyltransferase 1, tRNA methylguanosine)
- SHC1 (SHC adaptor protein 1)
- PNO1 (partner of NOB1 homolog)
- HSP90AB4P (heat shock protein 90 alpha family class B member 4, pseudogene)
- THUMPD1 (THUMP domain 1 NAT10 acetyltransferase adaptor)
- KIF2C (kinesin family member 2C)
- ARPC3 (actin related protein 2/3 complex subunit 3)
- ARMC1 (armadillo repeat containing 1)
- EPHA2 (EPH receptor A2)
- ARPC1A (actin related protein 2/3 complex subunit 1A)
- MCRIP2 (MAPK regulated corepressor interacting protein 2)
- PACS1 (phosphofurin acidic cluster sorting protein 1)
- DECR2 (2,4-dienoyl-CoA reductase 2)
- RPP30 (ribonuclease P/MRP subunit p30)
- PNPLA6 (patatin like domain 6, lysophospholipase)
- TXNDC9 (thioredoxin domain containing 9)
- ORC3 (origin recognition complex subunit 3)
- PSMG4 (proteasome assembly chaperone 4)
- HAUS4 (HAUS augmin like complex subunit 4)
- NOTCH2 (notch receptor 2)
- LAMA2 (laminin subunit alpha 2)
- FNTA (farnesyltransferase, CAAX box, subunit alpha)
- TRRAP (transformation/transcription domain associated protein)
- RAB8B (RAB8B, member RAS oncogene family)
- TTK (TTK protein kinase)
- PPP2CA (protein phosphatase 2 catalytic subunit alpha)
- SMYD3 (SET and MYND domain containing 3)
- CORO7 (coronin 7)
- TAOK3 (TAO kinase 3)
- ANXA6 (annexin A6)
- GPHN (gephyrin)
- HK2 (hexokinase 2)
- MPZL1 (myelin protein zero like 1)
- DESI1 (desumoylating isopeptidase 1)
- PDE12 (phosphodiesterase 12)
- HDAC1 (histone deacetylase 1)
- WLS (Wnt ligand secretion mediator)
- ZC3HAV1 (zinc finger CCCH-type containing, antiviral 1)
- PSAP (prosaposin)
- POLE4 (DNA polymerase epsilon 4, accessory subunit)
- LAT2 (linker for activation of T cells family member 2)
- VARS2 (valyl-tRNA synthetase 2, mitochondrial)
- TAB1 (TGF-beta activated kinase 1 (MAP3K7) binding protein 1)
- SPG7 (SPG7 matrix AAA peptidase subunit, paraplegin)
- APOL2 (apolipoprotein L2)
- PRMT3 (protein arginine methyltransferase 3)
- TGFB2 (transforming growth factor beta 2)
- NDRG3 (NDRG family member 3)
- ZNF703 (zinc finger protein 703)
- EPHB4 (EPH receptor B4)
- VAC14 (VAC14 component of PIKFYVE complex)
- TPRKB (TP53RK binding protein)
- RTF1 (RTF1 homolog, Paf1/RNA polymerase II complex component)
